# autosomal recessive nonsyndromic deafness 94

Organism: Mus musculus
Source: Alliance of Genome Resources disease annotations
Evidence codes: IEA electronic annotation

An autosomal recessive nonsyndromic deafness characterized by prelingual profound sensorineural hearing loss that has material basis in homozygous or compound heterozygous mutation in the NARS2 gene on chromosome 11q14.1.

Associated genes (1):
- Nars2 (asparaginyl-tRNA synthetase 2 (mitochondrial)(putative)): implicated via orthology, IEA based on NARS2 (Hsa)

Identifier: DOID:0111641
Synonyms: autosomal recessive deafness 94; DFNB94; HEARING LOSS, AUTOSOMAL RECESSIVE 94
Parent terms: is a autosomal recessive nonsyndromic deafness
